Organism: Homo sapiens
Source: Human Phenotype Ontology gene annotations

Genes with this phenotype in their diseases (64):
- PCNA (proliferating cell nuclear antigen): ataxia-telangiectasia-like disorder 2 (OMIM:615919)
- PEX6 (peroxisomal biogenesis factor 6): Infantile Refsum disease (ORPHA:772, very frequent)
- MFN2 (mitofusin 2): multiple symmetric lipomatosis (OMIM:151800, 1/1)
- MYH7 (myosin heavy chain 7): Laing distal myopathy (ORPHA:59135, frequent)
- FKTN (fukutin): autosomal recessive limb-girdle muscular dystrophy type 2M (OMIM:611588, 1/3)
- SELENON (selenoprotein N): Congenital fiber-type disproportion myopathy (ORPHA:2020, very frequent)
- APTX (aprataxin): coenzyme Q10 deficiency, primary, 1 (OMIM:607426)
- MYL2 (myosin light chain 2): Congenital fiber-type disproportion myopathy (ORPHA:2020, very frequent)
- LDB3 (LIM domain binding 3): myofibrillar myopathy 4 (OMIM:609452)
- VAPB (VAMP associated protein B and C): amyotrophic lateral sclerosis type 8 (OMIM:608627)
- RYR1 (ryanodine receptor 1): Autosomal recessive centronuclear myopathy (ORPHA:169186, frequent)
- PHKG2 (phosphorylase kinase catalytic subunit gamma 2): Glycogen storage disease due to liver phosphorylase kinase deficiency (ORPHA:264580, occasional)
- SPTLC1 (serine palmitoyltransferase long chain base subunit 1): amyotrophic lateral sclerosis 27, juvenile (OMIM:620285, 11/11)
- PEX19 (peroxisomal biogenesis factor 19): Infantile Refsum disease (ORPHA:772, very frequent)
- MIEF2 (mitochondrial elongation factor 2): combined oxidative phosphorylation deficiency 49 (OMIM:619024, 1/1)
- TPM3 (tropomyosin 3): Congenital fiber-type disproportion myopathy (ORPHA:2020, very frequent)
- ITGA7 (integrin subunit alpha 7): Congenital fiber-type disproportion myopathy (ORPHA:2020, very frequent)
- PEX14 (peroxisomal biogenesis factor 14): Infantile Refsum disease (ORPHA:772, very frequent)
- PEX2 (peroxisomal biogenesis factor 2): Infantile Refsum disease (ORPHA:772, very frequent)
- PEX5 (peroxisomal biogenesis factor 5): Infantile Refsum disease (ORPHA:772, very frequent)
- PEX10 (peroxisomal biogenesis factor 10): Infantile Refsum disease (ORPHA:772, very frequent)
- ANO5 (anoctamin 5): Distal anoctaminopathy (ORPHA:399096, very frequent)
- PEX3 (peroxisomal biogenesis factor 3): Infantile Refsum disease (ORPHA:772, very frequent)
- TTN (titin): Autosomal recessive centronuclear myopathy (ORPHA:169186, frequent)
- PHKB (phosphorylase kinase regulatory subunit beta): Glycogen storage disease due to liver and muscle phosphorylase kinase deficiency (ORPHA:79240, occasional)
- TNNT1 (troponin T1, slow skeletal type): Amish nemaline myopathy (ORPHA:98902, frequent); nemaline myopathy 5 (OMIM:605355, 6/6)
- COQ2 (coenzyme Q2, polyprenyltransferase): coenzyme Q10 deficiency, primary, 1 (OMIM:607426)
- DNMT3B (DNA methyltransferase 3 beta): Facioscapulohumeral dystrophy (ORPHA:269, very frequent)
- PEX11B (peroxisomal biogenesis factor 11 beta): Infantile Refsum disease (ORPHA:772, very frequent)
- MPV17 (mitochondrial inner membrane protein MPV17): mitochondrial DNA depletion syndrome 6 (hepatocerebral type) (OMIM:256810, 1/6)
- DES (desmin): Desminopathy (ORPHA:98909, very frequent)
- GOSR2 (golgi SNAP receptor complex member 2): muscular dystrophy, congenital, with or without seizures (OMIM:620166, 1/2)
- POLG (DNA polymerase gamma, catalytic subunit): progressive external ophthalmoplegia with mitochondrial DNA deletions, autosomal dominant 1 (OMIM:157640)
- PHKA2 (phosphorylase kinase regulatory subunit alpha 2): Glycogen storage disease due to liver phosphorylase kinase deficiency (ORPHA:264580, occasional)
- HACD1 (3-hydroxyacyl-CoA dehydratase 1): Congenital fiber-type disproportion myopathy (ORPHA:2020, very frequent)
- MEGF10 (multiple EGF like domains 10): congenital myopathy 10B (OMIM:620249, 1/1)
- SPEG (striated muscle enriched protein kinase): Autosomal recessive centronuclear myopathy (ORPHA:169186, frequent)
- TBCK (TBC1 domain containing kinase): TBCK-related encephalopathy-severe hypotonia-craniofacial dysmorphism syndrome (ORPHA:488632, very frequent)
- PRPS1 (phosphoribosyl pyrophosphate synthetase 1): Arts syndrome (OMIM:301835)
- LTBP4 (latent transforming growth factor beta binding protein 4): Duchenne muscular dystrophy (ORPHA:98896, very frequent)
- DUX4L1 (double homeobox 4 like 1 (pseudogene)): Facioscapulohumeral dystrophy (ORPHA:269, very frequent)
- DOLK (dolichol kinase): DK1-CDG (ORPHA:91131, occasional)
- BIN1 (bridging integrator 1): Autosomal recessive centronuclear myopathy (ORPHA:169186, frequent)
- PEX16 (peroxisomal biogenesis factor 16): Infantile Refsum disease (ORPHA:772, very frequent)
- TWNK (twinkle mtDNA helicase): progressive external ophthalmoplegia with mitochondrial DNA deletions, autosomal dominant 3 (OMIM:609286)
- TPM2 (tropomyosin 2): Congenital fiber-type disproportion myopathy (ORPHA:2020, very frequent)
- PUS1 (pseudouridine synthase 1): myopathy, lactic acidosis, and sideroblastic anemia 1 (OMIM:600462)
- MAP3K20 (mitogen-activated protein kinase kinase kinase 20): Congenital fiber-type disproportion myopathy (ORPHA:2020, very frequent)
- FRG1 (FSHD region gene 1): Facioscapulohumeral dystrophy (ORPHA:269, very frequent)
- SMCHD1 (structural maintenance of chromosomes flexible hinge domain containing 1): Facioscapulohumeral dystrophy (ORPHA:269, very frequent)
- DUX4 (double homeobox 4): Facioscapulohumeral dystrophy (ORPHA:269, very frequent)
- GGPS1 (geranylgeranyl diphosphate synthase 1): muscular dystrophy, congenital hearing loss, and ovarian insufficiency syndrome (OMIM:619518, 11/11)
- PEX13 (peroxisomal biogenesis factor 13): Infantile Refsum disease (ORPHA:772, very frequent); peroxisome biogenesis disorder 11B (OMIM:614885)
- DMD (dystrophin): Duchenne muscular dystrophy (ORPHA:98896, very frequent)
- PEX12 (peroxisomal biogenesis factor 12): Infantile Refsum disease (ORPHA:772, very frequent)
- PHKG1 (phosphorylase kinase catalytic subunit gamma 1): Glycogen storage disease due to muscle phosphorylase kinase deficiency (ORPHA:715, very frequent)
- ACTA1 (actin alpha 1, skeletal muscle): Congenital fiber-type disproportion myopathy (ORPHA:2020, very frequent); Scapulohumeroperoneal Myopathy (OMIM:616852)
- SIL1 (SIL1 nucleotide exchange factor): Marinesco-Sjogren syndrome (OMIM:248800)
- PEX26 (peroxisomal biogenesis factor 26): Infantile Refsum disease (ORPHA:772, very frequent)
- PEX1 (peroxisomal biogenesis factor 1): Infantile Refsum disease (ORPHA:772, very frequent)
- PHKA1 (phosphorylase kinase regulatory subunit alpha 1): Glycogen storage disease due to muscle phosphorylase kinase deficiency (ORPHA:715, very frequent)
- TPI1 (triosephosphate isomerase 1): triosephosphate isomerase deficiency (OMIM:615512)
- AHDC1 (AT-hook DNA binding motif containing 1): AHDC1-related intellectual disability - obstructive sleep apnea - mild dysmorphism syndrome (OMIM:615829, 1/1)
- POLG2 (DNA polymerase gamma 2, accessory subunit): progressive external ophthalmoplegia with mitochondrial DNA deletions, autosomal dominant 4 (OMIM:610131)

Further genes annotated to more specific terms (28):
MT-TN, NEB, PLEC, GIPC1, PYGM, MYOT, VCP, DYSF, RILPL1, COL6A1, COL12A1, COL6A3, LAMP2, LRP12, MT-TL2, MLIP, COL6A2, MT-TL1, TRAPPC11, NUTM2B-AS1, NOTCH2NLC, HNRNPA1, ABHD5, MT-TE, MT-TS1,
PNPLA2, CRYAB, ABCD3

Phenotype: Progressive muscle weakness
Identifier: HP:0003323
Synonyms: Muscle weakness, progressive; Progressive muscular weakness
Parent terms: is a Muscle weakness
Child terms with annotated genes: Progressive proximal muscle weakness (31)
